BL1114 (CENPH)
Homo sapiens, Harmonizome dataset NURSA Protein Complexes

Set type: protein complex
Association: protein-protein complex associations by identification of protein in complex recovered using IP-MS
Measurement: protein complex by immuno-precipitation followed by mass spectrometry

Genes (72):
TUBB, TUBB6, ZNF318, TBK1, PCBP2, UBR5, HSPA2, RAVER1, PTGFRN, EIF4A3, MED12, CUL4A, TUBB2A, DIAPH3, KIF2C, TTK, FNBP4, OBSCN, CENPH, TBC1D15, TUBA1C, PFKP, DCAF1, DDX19A, HSPA5,
PCBP1, COPS5, FLNA, TUBA3E, EIF4A1, MAD2L1, MAD1L1, DDA1, HSPA1B, TRIM28, HSP90AB1, GTF2I, KIF21A, FASN, HSPA1L, HDAC1, CLINT1, ACTG1, ARHGEF6, CENPK, ARHGEF2, HSP90AA1, HSPA6, C4B, MADD,
RUVBL2, COPS6, VIM, DDB1, TNRC18, COPS8, FOXP1, TUBB4B, COPS7A, FHL3, HCFC1, NUCLEOLIN, API5, LMNA, DDX39A, CUL4B, PARP1, HSPA8, EEF1A1, PCMT1, CCAR2, FANCL
